Organism: Homo sapiens
Source: Enrichr library Rummagene signatures
Set type: gene sets mined from supplementary tables of open-access papers
Resource: https://rummagene.com/

Labelled down (91):
MKNK2, TGIF2, SOX8, LTF, MTA2, NEDD4L, SMARCA2, SSB, TRIM62, MED12, SMYD3, ZNF597, FKBP8, TARBP2, TNIP2, NR2F2, SLC9A1, TRIB2, STAT1, FBXW11, MTA1, RALY, S1PR1, NFIA, TICAM1,
PAWR, PLA2G1B, PTK2B, LEFTY1, NCOA2, SMARCD1, MAP2K3, TBL1X, VARS2, NR2F6, MORF4L1, HMGA1, NFKBIB, SETD1B, PSMB10, NKX6-1, NOS1, OTX1, PTPA, TRIM11, RAF1, SNRNP70, TNFSF13, NSD3, RNF40,
NFE2L3, TET2, TBL1Y, RBM15B, RGS2, SORBS3, MED25, SCRT2, PBX1, RPS6KB2, ZFHX3, F2RL1, PROX1, SMAD6, ZNF664, SMARCB1, SFPQ, NFXL1, HSBP1, PRKDC, RBM14, SRCAP, MKKS, STRAP, RHOG,
MET, SMARCD3, YAP1, RB1CC1, RBM14-RBM4, OTUD7B, PLA2G10, SF3B4, SETD7, TRAF7, KHSRP, U2AF2, ZNF598, SRSF9, USP16, MAP3K5

Gene set: PMC6547541-13059 2019 1713 MOESM2 ESM.xlsx-PageRank DN-Unnamed 54
Study: PMC6547541
